Organism: Homo sapiens
Source: Enrichr library BioPlex 2017
Set type: proteins that physically interact with the named protein or belong to its complex
Resource: http://bioplex.hms.harvard.edu/

Genes (10):
ASPM MTPAP CUL1 FBXO21 UBB MYO5A MYO1D MYO9B KLC2 BDH2

Gene list: EID1
